Organism: Mus musculus
Source: Enrichr library MGI Mammalian Phenotype 2017
Set type: genes associated with a phenotype

Genes (12):
Bbs7, Ccdc42, Eno4, Fshr, Katnb1, Meig1, Mns1, Odf2, Pla2g3, Tekt2, Tnp2, Ttll5

Gene list: MP:0009838 abnormal sperm axoneme morphology
